Organism: Caenorhabditis elegans
Source: WormEnrichr library GO Biological Process AutoRIF Predicted zscore
Set type: genes predicted for the term from their co-expression with genes already linked to it

Genes (200):
C26D10.6, rgs-6, dop-3, Y106G6G.2, lgc-38, ZC581.9, tyra-3, tag-180, F14B6.2, dop-5, npr-18, T28D6.4, avr-14, unc-2, sue-1, F20D6.8, T28D6.5, npr-16, ptb-1, F32B5.7, lgc-39, DH11.5, snt-4, pde-4, drn-1,
clh-2, scd-2, eat-4, cho-1, snet-1, unc-77, snt-1, Y73F8A.5, trp-2, H10E21.5, unc-7, dyc-1, madd-4, flp-9, flp-1, mec-7, gar-3, pde-1, nssp-70, W05H12.1, dyn-1, C06E7.2, lgc-46, mec-17, plc-1,
gpr-158, F21C10.3, lge-1, nrsn-1, npr-2, shk-1, mec-18, mec-9, unc-10, ZK265.7, pghm-1, glc-3, sul-2, pgal-1, lim-9, daf-37, nrx-1, nlp-99, nanp-1, npr-29, rhgf-1, prhg-1, marc-5, unc-103, trk-1,
T12A7.2, sad-1, glr-5, T06G6.3, nep-11, M117.1, T13H5.1, tbc-8, twk-48, unc-47, acy-2, frm-3, H01G02.3, F25E5.16, cah-6, egl-21, unc-9, C03H5.6, gbb-2, pitp-1, dgk-5, unc-58, twk-17, nssp-60, ser-2,
unc-41, jph-1, cah-2, svop-1, pll-1, exp-2, jnk-1, ubc-17, sol-1, arcp-1, glb-24, twk-43, dmsr-8, ptl-1, sphr-1, rga-6, apt-9, tbc-16, acr-12, arrd-17, cdka-1, lron-5, F10E7.9, cal-4, seb-3,
F54E4.3, F54G2.1, K02F2.5, gar-2, nep-21, dop-2, frm-8, unc-18, unc-36, rab-3, unc-80, unc-25, qui-1, jip-1, acy-1, sipa-1, clip-1, cmk-1, cpna-5, K05F1.6, unc-13, srsy-2, cle-1, unc-104, lgc-58,
mgl-3, ccb-1, aex-3, cest-19, ilcr-1, egl-2, unc-43, ncx-4, inx-1, F21D12.3, lgc-56, nca-2, npr-3, unc-1, mpz-1, amt-3, kcnl-1, F28E10.1, sng-1, cha-1, tmem-132, B0563.6, mec-1, lron-14, ida-1,
sbt-1, K09E4.4, gbb-1, ckr-1, unc-79, nep-26, gar-1, kin-1, tpan-1, rbf-1, tom-1, pdfr-1, slo-2, Y54G2A.26, mfsd-6, pdf-1, abts-3, ckr-2, kcnl-3, syd-1, C29H12.6, cab-1, nhr-1, glr-1, unc-17

Gene set: protein palmitoylation (GO:0018345)
